lysine-acetylated histone binding
Homo sapiens, Harmonizome dataset GO Molecular Function Annotations 2025

Interacting selectively and non-covalently with a histone in which a lysine residue has been modified by acetylation. (Gene Ontology, GO_0070577)

Link: http://amigo.geneontology.org/amigo/term/GO:0070577
Set type: molecular function
Association: gene-molecular function associations from curated gene annotations
Measurement: association by literature curation

Genes (21):
- BRD9 (bromodomain containing 9)
- BRD2 (bromodomain containing 2)
- CARM1 (coactivator associated arginine methyltransferase 1)
- ZZEF1 (zinc finger ZZ-type and EF-hand domain containing 1)
- BRD7 (bromodomain containing 7)
- MLLT1 (MLLT1 super elongation complex subunit)
- TAF1L (TATA-box binding protein associated factor 1 like)
- PHIP (PHIP subunit of CUL4-Ring ligase complex)
- BRDT (bromodomain testis associated)
- MLLT3 (MLLT3 super elongation complex subunit)
- YEATS4 (YEATS domain containing 4)
- TRIM24 (tripartite motif containing 24)
- BAZ2A (bromodomain adjacent to zinc finger domain 2A)
- KMT2A (lysine methyltransferase 2A)
- ZMYND8 (zinc finger MYND-type containing 8)
- ATAD2B (ATPase family AAA domain containing 2B)
- PSME4 (proteasome activator subunit 4)
- ZZZ3 (zinc finger ZZ-type containing 3)
- DPF2 (double PHD fingers 2)
- BRD3 (bromodomain containing 3)
- BRD4 (bromodomain containing 4)
